# ZNF98 (zinc finger protein 98)

Organism: Homo sapiens
Source: ChEA3 tissue library, retina
Content: genes co-expressed with the factor in samples of this tissue

Co-expressed genes (300):
ASS1P6, AC079305.5, GAPDHP51, RP11-352B15.5, SNRPGP8, AP1B1P2, RP11-304C16.2, TFF1, ATP5F1BP1, TPH1, SPRR2F, RAC1P9, C2orf69P1, ZNF723, OR6M3P, OR4D5, RPS15AP25, SPATA31E1, VDAC1P10, RP6-29D12.3, RP11-543E8.2, RPS15AP9, RP11-304C16.3, RP11-451J24.1, RP11-1180F24.3,
KB-1205A7.1, RPS23P7, RP11-249C24.12, MTND4LP21, ATP5PBP7, ZNF676, RP11-329A14.2, RP11-759L5.2, VN1R76P, ZNF729, RP11-438F14.10, CCNQP2, RPL19P14, RP11-524L6.2, TPRX1, RP11-538P18.1, LHX8, RP3-406A7.1, PGAM1P2, ZNF680P1, RPL34P33, RPSAP28, RPL7P5, OR10G9, POTEJ,
BRWD1P1, AC099535.4, AC092170.1, AC108039.1, SDC4P, AC011155.1, CYCSP48, RP11-672L10.5, RP11-571E6.1, BIRC8, FRG1, AC114755.4, AC068137.13, RP11-28P17.3, AC006445.6, RAD23BP2, RP11-392C20.1, RP4-803A2.1, RP11-301G21.1, XTBD1P1, OR13H1, RP4-580O19.2, ARL2BPP2, AC079112.1, WDFY2,
C1DP2, COX5BP1, TMEM225, SLC25A5P8, RP11-347C18.1, AC004920.2, TNPO1P2, ARL6IP1P1, TOMM20P2, CCNQP3, RP11-147K6.2, CTD-3093M3.1, RPS8P3, RP3-352A20.1, RPS4XP17, MT1P3, ATP5MC2P1, TBCAP1, TRIM34, AC010492.2, BNIP3P36, RP11-315O8.1, MTCL1P1, RP5-1050K3.3, RP11-107C16.2,
RP11-408E1.1, OR10G8, AMY1A, CTC-661I16.2, IGLVI-20, RARRES2P10, RP11-299H22.4, TUBB4BP5, VN1R69P, PPEF1, RP11-967K21.2, AC087651.1, AGGF1P7, AC002523.1, RPS17P11, GS1-466O4.5, RARRES2P7, RP6-218J18.2, MTRNR2L13, RPL21P6, IMPDH1P11, RP13-75G22.1, MNX1, RP1-146I3.1, RPS4XP21,
ST6GALNAC5, KRT89P, MSH6, OR10G4, ZNF257, RPL36AP6, KCNT2, RPL36AP35, ATP6V1E1P1, TRPC5OS, RP11-59O2.1, RP11-129H15.4, RP11-101B14.1, CENPF, RP11-716A19.3, C2orf69P2, RP11-1217F2.1, OR2T10, PPP6R2P1, BNIP3P30, RP11-92C4.4, ZNF730, RP11-369G6.2, AC017079.3, ZNF99,
OR2G6, RP11-26F2.2, ZFYVE9P1, AC104389.31, GAPDHP54, RP11-983C2.1, RP13-347D8.1, RP1-50A13.1, RPS7P6, FANCL, LHX5, RPL17P51, AKAP13, RPSAP31, OR10S1, TUBB4BP7, RP11-313E4.1, PTMAP8, RP11-109P14.8, IGDCC3, HELLS, CTA-714B7.4, DHX57, INSM2, VDAC1P2,
RP11-369J21.11, RP11-204K16.1, ALDH7A1P3, OR1AA1P, GPLD1, EIF5P1, AC009502.1, RP13-177J6.3, NF1P3, RP11-356M20.1, SGCD, MCM3, AC092573.2, GJA6P, RP4-724P12.1, RP1-101G11.2, BLM, AC000077.2, AMYP1, RP1-154J13.2, DUXAP6, RP11-467N20.7, GAPDHP63, LRRC37A4P, TECRP2,
KIFC1, RP11-3J11.1, NPM1P43, GAPDHP46, CHCHD3P1, RP11-166J22.1, MYH10, MTRNR2L3, SMYD3, SNX6P1, BLTP3A, RP1-136J15.5, CTB-23I7.2, CTSL3P, TP53TG3HP, CTC-308K20.4, SNRPCP8, ATG16L2, CDV3P1, RP5-837J1.1, RP1-154J13.3, RP11-678B3.1, P2RY10BP, EYA2, NF1P12,
AC002075.3, HSPA1B, ZNF492, ZNF878, TOP2A, RPLP1P11, OR5AW1P, CBX3P5, TBC1D3F, PIN4P1, RP11-76H14.5, PRIM2, VTA1P2, DARS2, RP11-183C12.1, CTB-158E9.2, RP11-416L21.2, IPO9, TJP3, RP11-275A14.1, MRM3P2, UBBP1, HLA-DRB8, MSH2, RP5-945F2.1,
RP11-472F19.1, GVINP2, E2F2, RP11-305L7.5, SUCLA2P3, ZNF849P, RP11-325P15.2, RP11-713H12.2, RP11-164H5.1, ZNF728, KCNS2, RP11-560G2.2, RP11-145O15.2, RP11-963H1.1, PTCH2, RP11-763B22.7, ZNF560, RPSAP23, PRPS1P1, ZNF625, EXOC2, TEX14, ELOVL2, TOP3A, MCM8,
CLUHP6, XPO5, YES1P1, PSMD10P1, CDKAL1, SMC1A, ZPLD1, RPL17P20, CTB-56J15.1, RP11-12P19.2, FTH1P5, ATAD5, CTD-2538A21.1, TAF1B, KIAA1586, IQCB2P, RP11-315D16.2, FANCE, ZNF354B, DEK, NOS1AP, SRBD1, ZNF208, LRPPRC, UBBP4
